microRNA set: GO0046875 ephrin receptor binding
Species: Mus musculus
Database: miEAA, miRWalk GO mature

microRNAs (16):
mmu-miR-26a-5p, mmu-miR-17-5p, mmu-miR-149-5p, mmu-miR-324-3p, mmu-let-7b-5p, mmu-miR-223-3p, mmu-miR-541-5p, mmu-miR-301b-3p, mmu-miR-181a-5p, mmu-miR-210-3p, mmu-miR-340-5p, mmu-miR-19b-3p, mmu-miR-7b-5p, mmu-miR-30e-5p, mmu-miR-15a-5p, mmu-miR-9-5p
